Set: MP_DECREASED_RETINA_PHOTORECEPTOR_CELL_NUMBER
Species: Mus musculus
Database: MSigDB 2026.2.Mm, Mammalian Phenotype Ontology
Description: fewer than the expected number of rods and/or cones
Exact source: MP:0001327

Members (76):
- Aipl1 (aryl hydrocarbon receptor-interacting protein-like 1)
- Asrgl1 (asparaginase like 1)
- Atoh7 (atonal bHLH transcription factor 7)
- Atp8a2 (ATPase, aminophospholipid transporter-like, class I, type 8A, member 2)
- Atxn7 (ataxin 7)
- Bbs2 (Bardet-Biedl syndrome 2)
- Bsg (basigin)
- C1qtnf5 (C1q and tumor necrosis factor related protein 5)
- Cacna1f (calcium channel, voltage-dependent, alpha 1F subunit)
- Cerkl (ceramide kinase-like)
- Cfap418 (cilia and flagella associated protein 418)
- Chd7 (chromodomain helicase DNA binding protein 7)
- Chm (CHM Rab escort protein)
- Clcc1 (chloride channel CLIC-like 1)
- Clcn3 (chloride channel, voltage-sensitive 3)
- Cln3 (CLN3 lysosomal/endosomal transmembrane protein, battenin)
- Cnga3 (cyclic nucleotide gated channel alpha 3)
- Cngb1 (cyclic nucleotide gated channel beta 1)
- Cngb3 (cyclic nucleotide gated channel beta 3)
- Cox14 (cytochrome c oxidase assembly protein 14)
- Crb1 (crumbs family member 1, photoreceptor morphogenesis associated)
- Crx (cone-rod homeobox)
- Cx3cr1 (C-X3-C motif chemokine receptor 1)
- Epg5 (ectopic P-granules 5 autophagy tethering factor)
- Epor (erythropoietin receptor)
- Fos (Fos proto-oncogene, AP-1 transcription factor subunit)
- Gdf11 (growth differentiation factor 11)
- Guca1a (guanylate cyclase activator 1a (retina))
- Gucy2e (guanylate cyclase 2e)
- Impg2 (interphotoreceptor matrix proteoglycan 2)
- Kcnv2 (potassium channel, subfamily V, member 2)
- Mef2d (myocyte enhancer factor 2D)
- Mertk (MER proto-oncogene tyrosine kinase)
- Mir124a-1 (microRNA 124a-1)
- Mir124a-1hg (Mir124-1 host gene (non-protein coding))
- Mirc35hg (microRNA cluster 35, host gene)
- Mitf (melanogenesis associated transcription factor)
- Ndp (Norrie disease (pseudoglioma) (human))
- Nrl (neural retina leucine zipper gene)
- Nxnl1 (nucleoredoxin-like 1)
- Nxnl2 (nucleoredoxin-like 2)
- Oat (ornithine aminotransferase)
- Otx2 (orthodenticle homeobox 2)
- Pde6a (phosphodiesterase 6A, cGMP-specific, rod, alpha)
- Pde6b (phosphodiesterase 6B, cGMP, rod receptor, beta polypeptide)
- Pde6c (phosphodiesterase 6C, cGMP specific, cone, alpha prime)
- Pde6d (phosphodiesterase 6D, cGMP-specific, rod, delta)
- Pde6g (phosphodiesterase 6G, cGMP-specific, rod, gamma)
- Ppt1 (palmitoyl-protein thioesterase 1)
- Prom1 (prominin 1)
- Prph2 (peripherin 2)
- Ptpn6 (protein tyrosine phosphatase, non-receptor type 6)
- Rd3 (retinal degeneration 3)
- Rho (rhodopsin)
- Rlbp1 (retinaldehyde binding protein 1)
- Rorb (RAR-related orphan receptor beta)
- Rp1 (retinitis pigmentosa 1 (human))
- Rp1l1 (retinitis pigmentosa 1 homolog like 1)
- Rp2 (retinitis pigmentosa 2 homolog)
- Rpgr (retinitis pigmentosa GTPase regulator)
- Rs1 (retinoschisis (X-linked, juvenile) 1 (human))
- Rtbdn (retbindin)
- Sdccag8 (serologically defined colon cancer antigen 8)
- Sema4a (sema domain, immunoglobulin domain (Ig), transmembrane domain (TM) and short cytoplasmic domain, (semaphorin) 4A)
- Slc4a7 (solute carrier family 4, sodium bicarbonate cotransporter, member 7)
- Stra6 (stimulated by retinoic acid gene 6)
- Syne2 (spectrin repeat containing, nuclear envelope 2)
- Tlcd3b (TLC domain containing 3B)
- Tub (TUB bipartite transcription factor)
- Tulp1 (TUB like protein 1)
- Tyr (tyrosinase)
- Ubb (ubiquitin B)
- Usp45 (ubiquitin specific petidase 45)
- Vldlr (very low density lipoprotein receptor)
- Wdr81 (WD repeat domain 81)
- Yap1 (yes-associated protein 1)
